# FOXF2 (forkhead box F2)

Organism: Homo sapiens
Source: ChEA3 tissue library, cervix
Content: genes co-expressed with the factor in samples of this tissue

Co-expressed genes (300):
KIAA0319 SYDE1 CA9 PTPRR FOXC1 EGLN3 FOLR1 SERPINF2 NTS FA2H EVPLL COL4A6 SRMS APEX2 ALDOA GARIN5A RPS28P7 CCN5 RHOT1P1 ALX1 DEPDC7 TMEM221 RP11-565P22.6 GNMT KLK1
PRSS41 PRKAR1B ITGA5 FAHD2P1 ZNF395 HLA-U IRGC GRB10 NXPE2 MT4 OSBP2 RPS2P5 NOL3 ENO2 C1orf226 PSCA PLP2 TSPAN8 AL109927.1 BANF1P2 RNF208 CCDC187 CREB3L3 BMP6 TMPRSS3
CACNG6 RHPN2 TMEM164 PTPRH ARAF AC005943.2 RP11-298A10.2 PRSS36 IZUMO4 EPS8L3 WIZ UBASH3A HCG4B PAQR5 ODAM PPP1R3G RP11-242D8.3 MATK ARID3C CCDC110 AC018641.7 GPRC5A TNFRSF1A KRT10 C13orf42
MEGF6 MISP AGPAT2 SEZ6L2 UBQLN4 TFR2 SBK3 TRIM29 RASGEF1C ELK1 LUZP6 NUS1P1 MUC13 CLU AC004057.1 PLIN3 UROC1 SLC38A5 LY6K RP11-277P12.6 SSTR5 APOC3 FZD10 ARRDC2 S1PR4
RHOF PSMD4P1 C1QL1 TBC1D3C SAMD1 NDRG1 GAPDH LOXL2 DMTN GRK5 BORCS8-MEF2B PRSS21 ANGPTL4 IGLJCOR18 CLIC5 HHLA1 RPS2 EEF2 RAB40C SOX13 RP11-415I12.2 OPTC FXYD4 MCRIP2P1 FTH1P15
LINC01556 RP11-572P18.1 HOXC10 ZNF768 RCOR2 PDE2A PGLS ALDOC SAMD10 NFKBIL1 RP13-254B10.1 TSC22D4 SLC27A3 HK2 BTBD2 CD55 PGK1 MMP23B CPNE9 DHRS7C C8orf58 CDK5R2 C11orf24 C11orf86 PTK6
ZNF672 EEFSEC PIGT KRT8P26 PHKA1 TNNT1 ZNF653 RPL23AP42 MB HMG20B IGFBP3 CDCA7L SERPINB6 DPY19L2P5 FCHO1 WBP1LP2 IL22RA1 TMEM47 TCF3 KDM3A FHL3 WIPI2 KLRK1 RP4-800G7.1 SLC6A7
NDST4 TM4SF1 MXI1 CFB SETD1A GAGE12B RPS3 CTD-2318O12.1 ABCG1 IL33R NBPF4 AKAP12 OTUD5 PKM ZFPL1 WFIKKN1 SNX33 PFKP RPL13P12 ZNF358 ALOX15B RHAG SPINDOC ANKRD34A STXBP2
PRR14 PPFIA4 UNC93B1 SLC6A8 CCDC86 KRT16P1 PIM1 HSPBP1 LMO7 UBL4A MSLNL UBQLN4P1 RP11-545J16.1 CALB1 SMOX FNDC11 PDIA3P2 ABHD17C MACROD1 CDC37 PPP6R1 FARSA ABTB1 PPME1 ZNF385A
AC006449.1 AC006449.2 ZNF784 WFDC10B ELF4 RAVER1 XK PIERCE1 ZDHHC9 RP11-66N11.6 RP11-599J14.2 GYS1 MYO1G DNER C10orf90 SCAMP2 MSLN CH507-42P11.2 CTD-2012J19.2 FAAHP1 CTC-756D1.1 EMD SLPI CDA ANKRD30A
CARD6 GRB7 SLC44A3-AS1 KRT83 PANX2 RUSF1 CYSRT1 TTC9B MESP1 ZBTB12 UXT ACE2 ELF3 RPS4X XXBAC-BPG170G13.31 RPS4XP3 TMEM45B GCHFR RARA MEN1 LRP5 CHERP RP11-242D8.2 MED12 SF3A2
ALG1L6P GATA2 RP11-274B21.4 ANKRD24 CYP2W1 TEX36 RP11-229P13.27 NR1H2 BCKDK GIT1 AC008592.3 TMIE ADM RP5-1087E8.2 GAGE12F GAGE12G DNAAF5 ECE2 HSD17B1P1 RPL29 MED25 PHETA1 RP11-5P18.10 ASPDH SLC19A1
